Organism: Homo sapiens
Source: Harmonizome dataset GeneRIF Biological Term Annotations
Set type: biological term
Association: gene-biological term associations from literature-supported statements describing functions of genes
Measurement: association by literature curation

Genes (108):
ESR2 MCM2 YWHAE PRKAR1A JAK2 PRKACA NRAS LGALS3 USP6 HIF1A NES RHO SSTR1 NRCAM MADCAM1 NPNT FHIT PTTG1 TIMP1 CTNNB1 SKP2 FLNA CD34 HMGA1P2 TRG
ITGAV KIR2DL3 MET CDKN1B USP2 FN1 IGF2 CCL5 PCNA GLUL NOTCH1 CYP1A1 ERMARD TNFAIP3 STAT3 KRT7 ZBTB7A PRKACB HMGA2 FLI1 CLU LGALS3BP IGF1 HYAL3 RXRA
RELN FUT4 TGFBI ADCY6 CHGA LGALS1 CD274 MKI67 TSHR ITGB3 PRKACG EFNB2 ANGPT2 MYH9 ALK VEGFA CFLAR EGFR ANGPT1 NPAT POU2F2 CDKN1A MUM1 CCND1 TRPM1
TPMT EPCAM BCL6 TOM1L1 HAS3 RAC1 RXRG PAX5 CASR GPR39 ARFGEF2 ADCY3 PTEN PDCD1 LHCGR TNFRSF10D TP53 CDKN2B TERT KRT19 VDR GPC3 DIO2 IGF1R PECAM1
HMMR REL HGF EPAS1 NFKBIA VCAN PGR POU2AF1

Gene list: nodular
